Organism: Homo sapiens
Source: Harmonizome dataset Pathway Commons Protein-Protein Interactions
Set type: interacting protein
Association: protein-protein associations from low-throughput or high-throughput protein-protein interaction data
Measurement: association by data aggregation

Genes (45):
USP47, SLMAP, STRN3, FBXW11, NRDC, ARIH1, UBC, TUBGCP3, SUN2, STRIP1, STRN4, KEAP1, PPP2R1B, HERC2, GCC2, CORO7, CDC25B, STRIP2, APC, BICD2, HIVEP1, MOB4, CTTNBP2, USP37, UBA52,
MAP4K4, PGAM5, NUDC, OGT, STRN, CLPX, BTRC, HECTD1, TRAF6, CUL1, ALDH18A1, FGFR1OP2, CTTNBP2NL, SKP1, TFAP4, HIVEP2, PDCD4, UBE2S, CACYBP, MYO10

Gene list: ZRANB1
zinc finger, RAN-binding domain containing 1.  (NCBI Entrez Gene Database, 54764)
Link: http://www.ncbi.nlm.nih.gov/gene/54764
